Regulator: NEUROG1 (neurogenin 1)
Species: Homo sapiens
Database: RegNetwork

Targets (2):
- CREBBP (CREB binding lysine acetyltransferase)
- SMAD1 (SMAD family member 1)
